Transcription factor: ESR2 (estrogen receptor 2)
Species: Homo sapiens
Database: ChEA3 tissue library, brain
Content: genes co-expressed with the factor in samples of this tissue

Co-expressed genes (300):
ANKRD10, LDHAL6CP, RDH16, ARID1B, ZNF286A, HTN1, ACSM2A, AKR1B15, RP11-286N22.8, PDE6A, AP002962.1, ARID2, CTCFL, TCAF2, AMD1P4, RP4-635E18.9, CFAP69, ZNF286B, CATSPERB, GALR1, TPH2, SLC5A1, PARP15, GLYATL1, TLK1,
ARHGAP15, OCLN, NIBAN3, SLC22A25, TCF23, TOB1, RP11-490K7.4, TECRL, DPYSL2, CNOT9, NHSL1, ALPK1, TNFRSF9, SGPL1, LINC02898, ANKLE1, TIGD1, KIR3DX1, NXNL2, RP11-157L3.11, IKZF3, GGT6, MYOM3, GADL1, TMEM236,
HTRA4, RP1-76C18.1, ZC3H11D, RP11-749H20.3, CHP2, SPATA6L, AP000925.2, SOX4, CSNK1A1, C1orf56, RP11-307A17.2, RP11-153M7.3, ZNF233, EFCAB3, PTBP2, CTD-2554C21.2, SRSF6, KLHL28, SEC14L6, C4BPB, F2RL3, EYS, RP11-386I23.1, FBXO48, PRAMEF31P,
ADH4, G6PC1, LYL1, RP11-460G11.2, FABP2, TEX35, WTAP, EYA3, DELEC1, RP11-526A4.1, PPP6R3, IAH1, USHBP1, VNN3P, FER1L5, ATP8B3, ZNF969P, PKD1L2, AC008072.1, HSD17B2, RP11-455G16.1, SLFN12L, LCLAT1, TRAPPC3L, FMO5,
CA5B, ATP10B, CABP4, ANGPT4, TOGARAM2, PATE4, RP3-382I10.3, NECTIN4, TRA2A, CEP152, AL365202.1, RP11-15J10.9, CREB5, AC131263.1, RP5-1000K24.2, TTC34, HBP1, TMEM182, HCAR1, KCNE1, LRRC74B, KLRD1, IYD, PTPN7, POGZ,
EPPIN, EIF4E, CASP2, IL31, SACK1F, MASP1, MMS22L, RP11-460E7.9, CTC-250P20.1, TLCD2, SIGLEC10, AC109486.1, POGLUT1, KCNK6, RP11-136I13.2, RBM22P4, NPAP1, POTEC, MDS2, POU5F2, MIDEAS, MCOLN3, UGT2A1, RP11-484L7.2, SLC30A2,
ASB4, APOL4, RP11-74M13.4, DYNAP, IGFL4, STAG3L3, COLEC11, STMN1, OLA1P3, ADGRE2, RP11-646I6.3, NCMAP, ADNP, HTN3, CYSLTR1, IGDCC4, TTC6, CYSLTR2, MRPL42, MDM4, REDIC1, GIPR, TCF4, ZNF292, PCDHA4,
RGPD5, KCNE4, SLC6A20, ZNF471, TMEM33, DAAM1, RP11-568K15.1, CSPG4P12, CLK1, RP11-244E17.1, ANKRD20A19P, SPDYE11, AL023806.1, CASP14, DNAJB7, CIROZ, IQCF3, FCRL3, MCOLN2, SYCP1, DRC3, PHIP, RP11-124L9.2, REXO1L1P, CASP10,
RP11-551L14.4, C1QTNF9, CCDC38, UGT1A1, CRACR2A, CCL28, PINLYP, PRRG4, PSMB5, CLN5, IGKV2D-38, FCAR, RP11-12A20.7, GS1-383H3.6, TMEM154, GTF2IP7, DNAJB13, SLC14A2, PRDM7, GCSAML, HNRNPH1, RSL24D1P8, HSPA8P13, C6orf62, CTC-281F24.3,
SPDYE9, LILRB4, ALG10B, AASS, RP11-10O17.1, ZNF814, ARL17B, TMC2, CLLU1, TSC22D2, RPL15P4, OPRM1, LY9, CD180, H3-3B, NFIA, SRGAP1, RGS13, ATP6V0D2, CRLF3, MAP1B, TIA1, TMEM40, CTD-2014N11.2, C1orf167,
ZNF793, ACSM2B, KRT18P35, GPR4, CHRM5, FAM110B, CTD-2192J16.17, KCNA7, RP1-274L7.4, TOR1AIP2, KRT8P20, INSL6, LINC01347, SERPINA10, TPTE2P2, NUDT16L2P, SYNE2, SULT1C5P, FAM76A, CFAP107, RP11-203I2.2, SOX11, ZNF662, LECT2, CYP4A11,
RASEF, SPDYE5, CTD-2353N24.1, ARGFXP2, RP11-44F14.1, RAD51D, PPIAP20, SNX29P2, MTPAP, SEC22B, PABPC1P11, ZNF716, PLIN5, CLEC4C, HEATR4, C3orf49, MRLN, CCDC125, NFIB, TPTEP1, ERVW-1, ACTR3C, TMEM209, GRM6, CTD-2298J14.1
